# positive regulation of exocytosis

Organism: Gallus gallus
Source: Gene Ontology annotations
Aspect: biological process
Evidence codes: IBA biological aspect of ancestor; IEA electronic annotation

Any process that activates or increases the frequency, rate or extent of exocytosis.

Genes annotated directly (3):
- CADPS (calcium dependent secretion activator): involved in, IBA
- EXPH5 (exophilin 5): involved in, IBA
- CADPS2 (calcium dependent secretion activator 2): involved in, IBA

Genes annotated directly: involved in, IEA (5):
FGB, FGG, MC5R, SYTL4, UNC13D

Further genes annotated to more specific terms (25):
- AP1G1 (adaptor related protein complex 1 gamma 1 subunit)
- ATP13A2 (ATPase 13A2)
- CACNA1F (calcium voltage-gated channel subunit alpha1 F)
- CACNA1G (calcium voltage-gated channel subunit alpha1 G)
- CACNA1S (calcium voltage-gated channel subunit alpha1 S)
- CHMP2A (charged multivesicular body protein 2A)
- DOC2B (double C2 domain beta)
- FGR (FGR proto-oncogene, Src family tyrosine kinase)
- HGS (hepatocyte growth factor-regulated tyrosine kinase substrate)
- HYAL3 (hyaluronoglucosaminidase 3)
- ITGB2 (integrin subunit beta 2)
- LAMP1 (lysosomal associated membrane protein 1)
- RAB3A (RAB3A, member RAS oncogene family)
- RAB7A (RAB7A, member RAS oncogene family)
- RPH3A (rabphilin 3A)
- RPH3AL (rabphilin 3A-like (without C2 domains))
- SDC1 (syndecan 1)
- SDC4 (syndecan 4)
- SDCBP (syndecan binding protein)
- SNF8 (SNF8, ESCRT-II complex subunit)
- SNX4 (sorting nexin 4)
- STAM (signal transducing adaptor molecule)
- SYT4 (synaptotagmin 4)
- VPS4A (vacuolar protein sorting 4 homolog A)
- VPS4B (vacuolar protein sorting 4 homolog B)

Identifier: GO:0045921
Synonyms: up regulation of exocytosis; up-regulation of exocytosis; upregulation of exocytosis
Parent terms: is a regulation of exocytosis; is a positive regulation of secretion by cell
Regulates: positively regulates exocytosis
Child terms with annotated genes: positive regulation of regulated secretory pathway (15); positive regulation of exosomal secretion (11)
